Organism: Homo sapiens
Source: DisGeNET, all sources
Class: Disease or Syndrome

Score 0.1 to 0.3 (45):
- APC (APC regulator of Wnt signaling pathway)
- APOB (apolipoprotein B)
- APOE (apolipoprotein E)
- APP (amyloid beta precursor protein)
- BMPR2 (bone morphogenetic protein receptor type 2)
- BRCA1 (BRCA1 DNA repair associated)
- BRCA2 (BRCA2 DNA repair associated)
- CASR (calcium sensing receptor)
- RUNX1 (RUNX family transcription factor 1)
- CDKN2A (cyclin dependent kinase inhibitor 2A)
- FUS (FUS DNA/RNA binding protein)
- GJB2 (gap junction protein beta 2)
- GRN (granulin precursor)
- IGFALS (insulin like growth factor binding protein acid labile subunit)
- LDLR (low density lipoprotein receptor)
- LPL (lipoprotein lipase)
- MAPT (microtubule associated protein tau)
- MEN1 (menin 1)
- MLH1 (mutL homolog 1)
- MRC1 (mannose receptor C-type 1)
- MSH2 (mutS homolog 2)
- PRKN (parkin RBR E3 ubiquitin protein ligase)
- PRNP (prion protein (Kanno blood group))
- PSEN1 (presenilin 1)
- PSEN2 (presenilin 2)
- RET (ret proto-oncogene)
- SDHB (succinate dehydrogenase complex iron sulfur subunit B)
- SDHD (succinate dehydrogenase complex subunit D)
- SMARCB1 (SWI/SNF related BAF chromatin remodeling complex subunit B1)
- SNCA (synuclein alpha)
- SOD1 (superoxide dismutase 1)
- TP53 (tumor protein p53)
- TSHR (thyroid stimulating hormone receptor)
- TTR (transthyretin)
- UROD (uroporphyrinogen decarboxylase)
- VHL (von Hippel-Lindau tumor suppressor)
- SQSTM1 (sequestosome 1)
- AIP (AHR interacting HSP90 co-chaperone)
- OPTN (optineurin)
- CLDN16 (claudin 16)
- TARDBP (TAR DNA binding protein)
- PINK1 (PTEN induced kinase 1)
- PRRT2 (proline rich transmembrane protein 2)
- LRRK2 (leucine rich repeat kinase 2)
- C9orf72 (C9orf72-SMCR8 complex subunit)

Score below 0.1, mostly text-mined (1027):
APOA1, LMNA, SFTPC, NOD2, HLA-DRB1, SCN5A, TSC1, TSC2, VCP, NPHS2, KRIT1, CFH, INS, KCNQ1, MYOC, TERT, TGFBR1, MKRN3, DICER1, ANGPTL3, VPS35, PALB2, CLDN19, ACTN4, ANG,
AVP, DES, ERBB2, GATA4, GH1, MSH6, HLA-DQB1, JAK2, PAX6, PAX9, PLG, PROP1, SPAST, TGFBR2, TRPC6, TTN, DEPDC5, CHMP2B, MUC5B, KLK3, SERPINC1, BRAF, CACNA1A, CDH1, ACE,
F5, FMR1, FSHR, GALNT3, GCK, GHRHR, KIT, LPA, MYBPC3, NOTCH3, PKP2, PTH, REN, SLC2A1, SPINK1, HNF1A, LGI1, CHEK2, PDCD10, ANKH, CDC73, TRPM6, UNC13D, ACTA2, AR,
CALCA, CEBPA, CLCN5, DMD, EIF4G1, ESR1, F2, FBN1, FOXE1, GNRHR, HLA-A, MSX1, SERPINE1, POMC, PTCH1, PTEN, RYR2, SCN1A, SLC6A3, TGFB1, THBS1, UMOD, LRP8, FGF23, HCN4,
ADAMTS13, GIGYF2, UBQLN2, PRKAG2, BTNL2, NLRP3, SERPINA3, ABCA1, ACTB, AGT, ALK, ANGPT1, ATP1A2, CCND1, CDKN1B, CLU, COL4A1, COL4A4, COMT, CTNNB1, CYLD, CYP19A1, DRD2, DRD4, EGFR,
EPO, EPOR, FGFR3, FGFR2, FHL2, FLNA, GATA2, GCH1, GDNF, HLA-B, KCNH2, KCNJ5, LHCGR, SMAD4, ATXN3, MPL, MUTYH, MYH7, NBN, NF1, NTRK1, PDGFRA, SERPINA1, PMP22, RANBP2,
ATXN2, SGCD, SLC6A4, SRY, STK11, ABCC8, HNF1B, TERC, UCHL1, BEST1, VWF, BAP1, PLA2G6, ARHGEF7, SIGMAR1, TUBB3, PARK7, NLRP1, NCSTN, PDE11A, DDX41, THAP1, NLRP2, ARMC5, BRIP1,
PCSK9, STARD7, NAT2, ACTC1, ADCY5, JAG1, ALB, BIN1, ATP1A3, ATP4A, BARD1, BDNF, BMPR1A, CAD, CALML3, CALR, CASP6, CAT, MS4A1, CD40, CDKN1C, CETP, CFTR, CHGA, CHN1,
COL1A2, COL4A3, CREB1, CRP, CST3, DBH, DCX, DNMT1, DPP6, TOR1A, EDN1, EDNRA, ELANE, ENG, EPHB2, EXT1, FAP, FGFR1, FHIT, FOXC2, GBA1, GJA1, GJB3, GNAO1, GNAS,
HABP2, HFE, HLA-DQB2, HSPA4, IFNG, IGF2, IL1A, IL1B, IL2RA, INSR, KCNA1, KCNE1, KCNK3, LCAT, LRP1, LYZ, MBL2, MBP, MECP2, MET, KITLG, MID1, MITF, MMP1, NR4A2,
NF2, NFKB1, NOS3, NPC1, NPM1, SLC26A4, PFN1, PITX2, PKD1, PMS2, POLD1, PPARG, PRF1, PRKAR1A, PRL, PROC, PROS1, HTRA1, PTBP1, PTH1R, PTPN13, RAD51C, RB1, RNASE1, ROBO2,
RYR1, S100A4, SALL1, SDHA, SDHC, SHBG, SLC34A1, SLC20A2, SORL1, TCF7, TG, TGFBI, TH, TRH, UBE3A, SLC35A2, UGT1A, VDR, VEGFA, VIM, XRCC1, CSRP3, WT4, FZD4, TP63,
TNFRSF11A, PHOX2B, OSMR, CLOCK, RAPGEF2, HOXB13, CIB2, CELF2, TREX1, SCN11A, ATP13A2, COTL1, SRRM2, PNKD, CNTNAP2, DISC1, COQ2, RBMS3, TMEM230, TBK1, VSX1, ASCC1, CHCHD2, SUFU, UGT1A10,
UGT1A8, UGT1A7, UGT1A6, UGT1A5, UGT1A9, UGT1A4, UGT1A1, UGT1A3, TET2, SLC29A3, UGGT1, PNO1, TBX20, PCDH19, TRPV4, INF2, CARD14, CFHR5, GPR101, MAK16, FOXP2, MUC16, ARL11, RAB39B, RXFP2,
SLC34A3, NLRP7, TAS2R62P, CHCHD10, SAMD12, SFTPA1, LOC110806263, H3P10, H3P40, A1BG, A2M, ABCA4, ACAT1, ACTA1, ACTG1, ACTG2, ADH1C, ADRA1A, ADRA2B, AFP, ACAN, NR0B1, AHR, AKT2, ANGPT2,
ANK1, ANK3, ANPEP, SLC25A4, APCS, APOC2, APRT, FAS, AQP4, ARR3, ARVD3, ATM, RERE, ATP2A2, ATP2B4, AVPR2, B2M, BBS2, BCAT2, BCL2, BRS3, BUB1, C7, VPS51, CALCR,
CALM1, CAPN3, CAST, CASP1, CASP8, CAV3, CBR1, CCAL1, CCND2, CCNF, CCNH, CD3G, CD5L, CD36, CD38, CD69, CDK4, CDK5, CDS1, CTSC, CHAT, CHRM2, CMM, CNGB1, CNTF,
CNTN1, COL2A1, COL3A1, COL4A5, COL7A1, COL8A1, COL8A2, COL11A2, COMP, SLC31A2, COX8A, CPT2, CRH, CRHR1, CRYBB3, CRYGD, CSF3, CSTB, CTNND2, CTSB, CTSD, CXADR, CYB5A, CYP1A2, CYP1B1,
CYP2A7, CYP2C19, CYP2D6, CYP11B2, CYP17A1, CYP21A2, DCTN1, DDC, DKC1, SARDH, DMP1, DNASE1L3, DNTT, DOK1, DPH1, DPYD, DSG2, DSP, DSPP, DYT7, EDA, EFNA5, EFNB1, ELN, ENSA,
EPHA1, ERCC2, EYA4, ESR2, ETM2, ETV6, EYA1, F7, F9, F12, FANCC, FANCD2, FCGR1A, FDPS, FGB, FGF1, FGF13, FH, FHL1, FOXG1, FOXE3, FLNC, FLT3, FXN, NR5A1,
GABRA5, GABRB3, GABRD, GABRG2, GAD1, GAD2, LRRC32, GATA1, GATA3, GCG, GFAP, GHR, GIP, GJA5, GJB1, GLE1, GLI3, GLO1, GLRA1, GNA11, GNAL, GNRH1, GP2, GPR42, GRIA2,
GRIK1, GRM2, GRM5, CXCL1, PDIA3, GSN, GSTP1, GTF2H1, GTF2H3, GYPA, GYPB, GYPE, HAS1, HCCS, HTT, CFHR1, HGF, NRG1, HIF1A, UBE2K, MNX1, HLA-DPB1, HLA-DQA1, HMGCR, HNF4A,
HP, HPD, HRG, HSPA1B, HSP90AB1, DNAJB1, HTC2, HTR4, TNC, HYAL1, ICAM1, IDS, IFNA1, IFNA13, IFNGR2, IGFBP6, IGFBP7, IL4, IL7R, IL10, INSL3, IRF6, ISG20, KCNA2, KCNC3,
KCNJ2, KCNJ6, KCNJ13, KCNN3, KCNQ2, KRAS, L1CAM, LAMC1, RPSA, STMN1, LBR, LEP, LMNB1, LRP6, LRP5, LY6E, SH2D1A, MAOA, MC1R, CD46, MEF2A, MEFV, MAP3K1, MEOX1, MFAP1,
NR3C2, MMP3, MOG, MPO, MT1A, MT1X, MT-CO2, MT-CO3, MTHFR, MTNR1B, MUSK, MVK, MYD88, MYH2, MYO1E, NEFL, NGF, NME1, NPPA, NPR2, NRGN, NTS, OFC2, OGDH, TNFRSF11B,
OPRM1, P2RX7, PAH, PARK3, PARN, PAX3, PCNA, PCYT1A, PDC, PDCD1, PDGFRB, PDYN, SERPINF1, PER1, ATP8B1, PGR, ABCB1, ABCB4, SLC25A3, PHEX, SERPINI1, PIK3CA, PIK3R1, PIK3R2, PIN1,
PLAG1, PML, POLG, PPY, PRKCA, PRKCB, PRKD1, MAPK1, MAP2K7, DNAJC3, PRPH, PRSS1, RELN, PTGDS, PTGS2, PTHLH, PTPRA, PTPRG, PURA, RAC1, RAD21, RAN, RAP1A, RAPSN, REG1A,
RMRP, RNASEL, RXRG, RYK, S100B, SAI1, SCN1B, SCN8A, SCN9A, SCNN1G, SCT, SELE, SFPQ, SFTPB, SHOX, SLC1A2, SLC4A3, SLC2A4, SLC6A2, SLC12A3, SLC22A4, SMARCA1, HLTF, SMARCE1, SMN1,
SMN2, SMO, SNRPN, SNTB1, SOD2, SORD, SOX9, SPG7, SPR, SRP72, SSTR4, ELOVL4, CDKL5, STXBP2, TAC3, TACR3, TARBP2, TAFAZZIN, SERPINA7, TBX5, THOP1, THPO, TIMP2, NKX2-1, TSPAN7,
TM7SF2, TNFRSF1A, TNFRSF1B, TNNI3, TNNT2, TPM1, TPM2, TPR, TRAF1, TRPM2, TSPY1, TTF1, TUBA4A, TYRP1, UCP2, VCL, VIP, WAS, WNT7A, WT1, XPA, ZFY, ZIC3, TUBA1A, NR4A3,
MFAP5, TAF15, MIA, GDF5, LZTR1, NAA10, CILP, PPM1D, CASK, SLC25A12, PDE8B, UNC5C, DCHS1, ABCB11, STX11, BECN1, SUCLA2, TRIM24, IL18R1, HESX1, CCN6, PER3, PER2, SGPL1, SGCE,
SNURF, MBD4, TRPA1, SELENBP1, AIFM1, CBFA2T2, LPAR2, BUB3, BMP15, VAPB, DLG5, SLIT2, CYP7B1, NTN1, FHL5, LITAF, TBPL1, NPEPPS, BAG3, CHD1L, GTPBP1, SNCAIP, MATR3, ELMO1, MVP,
MED12, NR1I3, RBX1, ABCB6, HUWE1, PTPRU, EBI3, LPAR6, TRIM13, TUBB4A, NOD1, GPNMB, SLC9A6, CIB1, PDLIM5, PMVK, KHDRBS1, CXCR6, TNFSF13B, EBP, GJB6, PDE10A, POP1, FERMT2, SDS,
RAB31, CAPN10, RASSF1, ACOT7, TUSC2, LAMB4, NLGN1, ZHX2, ARHGEF15, PALLD, GPD1L, KANK1, ICOSLG, DNAJC13, PPP1R13B, ZFPM2, TNFRSF13B, SMUG1, NUP62, PRPF6, SHC2, QPCT, NIPBL, ASF1A, PART1,
RTTN, MMACHC, ABCA12, PTPN22, CABYR, IL36RN, RGS17, GREM1, TPK1, ACAD8, ANKRD1, PALD1, AGO2, C5AR2, GPR162, TOX3, TNRC6A, HTRA2, REM1, ANKRD11, PSAT1, STOML2, DUOX2, COQ6, ATL1,
TNNI3K, DCTN4, NAGPA, KCNK9, WWOX, RTEL1, ERAP1, PANK1, GDAP1, CYTL1, ANLN, KRT20, CCHCR1, FEV, PPP1R12C, SAMD9, CASZ1, SDHAF2, TESC, ENOX1, LGI2, PACC1, LRRC59, TMEM127, ATF7IP,
ARFGAP1, CCAR1, THSD1, MYDGF, MRAP, SDHAF3, ACKR3, CPA6, NUP107, TTC7A, CUP2Q35, MRS2, DOCK6, RNF213, BRCA3, ELAC2, ERAP2, ARHGEF28, NSD1, DCLRE1C, PORCN, MRPL36, SLC26A6, REEP1, WNK4,
GNPTAB, FSD1, MUL1, AAGAB, TTC21B, SPG11, FLAD1, WNT10A, MPIG6B, SLC2A10, ARHGAP24, CCM2, TRAPPC9, CRISPLD2, ANGPTL6, FSD1L, SLC4A11, ADGRV1, DTNBP1, GNPTG, KISS1R, ADO, LINGO1, TIMCC, UTP4,
NLRP12, EGLN3, CHST14, DIRC1, GRIN3B, DCD, TAGAP, NIPA1, EARS2, GIPC3, NMS, RBM45, PABPC4L, IL31RA, SLCO6A1, LACC1, APCDD1, B3GALNT2, IL23R, PPM1L, VPS13B, CBLL2, DGKH, TMPRSS6, ARX,
DNAJB1P1, FLCN, ANO5, SAMD9L, HNRNPA3, BRAT1, COL6A5, C9orf43, IS1, DAOA, C4orf54, ILDR1, KCNK18, ZC3H12D, CPP, NANOS3, TGM6, ACTBL2, GSTK1, DND1, PTPRQ, SASH1, ARMS2, NBPF9, IL17REL,
MIR137, MIR149, MIR155, MIR17, MIR21, MIR30A, EIF2AK4, POTEKP, PLF, POTEM, LINC00273, CXADRP1, MIR618, TSPY3, NBPF8, SFTPA2, RNA28SN5, CDKN2B-AS1, TSPY10, LINC01672, MIA-RAB4B, PGR-AS1, H19-ICR, CERNA3, LMBR1,
RN7SL263P, MTCO2P12

Disease: Familial (FPAH)
UMLS: C1611743
